Organism: Saccharomyces cerevisiae S288C
Source: Saccharomyces Genome Database phenotype annotations

Genes whose perturbation gives this phenotype (2):
- MIP1 (DNA-directed DNA polymerase gamma MIP1): dominant negative, heterozygous diploid PMID:25340760
- DOT1 (histone methyltransferase DOT1): null, classical genetics, 2-fold increased frequency of forward mutations at the CAN1 locus PMID:18562671

Phenotype: mutation frequency: increased (methyl methanesulfonate)
Parent terms: is a mutation frequency: increased
